# MP_JERKY_MOVEMENT

Organism: Mus musculus
Source: MSigDB 2026.2.Mm, Mammalian Phenotype Ontology

continuous, abrupt, faltering motions of the whole body or a portion of the body

Members (20):
Aff1, Aspa, Atp2b1, Ddc, Dmrt3, Dync1h1, Grid2, Hgs, Hmbs, Hprt1, Kcnj10, Kcnq1, Myo7a, Nox3, Oca2, Ppt1, Ppt2, Prrt2, Scn1a, Trak1

Exact source: MP:0005424
